optokinetic behavior
Sus scrofa, Gene Ontology annotations

The behavior of an organism pertaining to movement of the eyes and of objects in the visual field, as in nystagmus.

Identifier: GO:0007634
Synonyms: optokinetic behaviour
Parent terms: is a visual behavior
Aspect: biological process
Evidence codes: IEA electronic annotation

Genes annotated directly (1):
- HOXA1 (homeobox A1): involved in, IEA
